Gene set: Increased Brown Fat Cell Lipid Droplet Size MP:0009124
Species: Mus musculus
Database: Enrichr library MGI Mammalian Phenotype Level 4 2024
Set type: genes associated with a phenotype
Resource: http://www.informatics.jax.org/

Genes (9):
Cav1, Ehd2, Esrra, Fgl1, Gnas, Lep, Lipa, Plac8, Sln
